# Activation of the pre-replicative complex

Organism: Homo sapiens
Source: miEAA, miRPathDB Reactome mature

microRNAs (14):
- hsa-miR-615-3p
- hsa-miR-145-5p
- hsa-miR-885-5p
- hsa-miR-192-5p
- hsa-miR-888-3p
- hsa-miR-145-3p
- hsa-miR-34a-5p
- hsa-miR-2909
- hsa-miR-4649-5p
- hsa-miR-1-3p
- hsa-miR-193b-3p
- hsa-miR-5092
- hsa-miR-215-5p
- hsa-miR-6729-5p
